Organism: Homo sapiens
Source: Harmonizome dataset PFOCR Pathway Figure Associations 2023
Set type: pathway

Genes (7):
- AKR1C2 (aldo-keto reductase family 1 member C2)
- CYP11A1 (cytochrome P450 family 11 subfamily A member 1)
- CYP17A1 (cytochrome P450 family 17 subfamily A member 1)
- HSD17B2 (hydroxysteroid 17-beta dehydrogenase 2)
- HSD17B3 (hydroxysteroid 17-beta dehydrogenase 3)
- HSD3B2 (hydroxy-delta-5-steroid dehydrogenase, 3 beta- and steroid delta-isomerase 2)
- POR (cytochrome p450 oxidoreductase)

Gene set: PMC3155178__F1
Synthesis of Dihydrotestosterone via the Classic and Alternative (Backdoor) PathwaysThe classic pathway of steroidogenesis leading to dihydrotestosterone is shown on the left, and the alternative pathway is shown on the right (Pathway Figure Optical Character Recognition, )
Study: PMC3155178
Link: https://pfocr.wikipathways.org/figures/PMC3155178__F1.html
